KASUMI1
Homo sapiens, Harmonizome dataset CCLE Cell Line Gene CNV Profiles

Human acute myelocytic leukemia cell line; derived from the peripheral blood of a 7-year-old japanese boy with acute myelocytic leukemia in relapse after bone marrow transplantation. (BRENDA Tissue and Enzyme Source Ontology, BTO_0004136)

Set type: cell line
Association: gene-cell line associations by copy number variation of gene across cell lines
Measurement: copy number variation by microarray

High copy number (533):
NETO2, GPT2, DNAJA2, ITFG1, CLUHP3, KRABD5, ZNF267, GNAQ, LINC01618, RASL11B, SGCB, LRRC66, COMMD8, MIR4449, SNORA26, DANCR, ERVMER34-1, GABRA4, COX7B2, PPAT, AASDH, PAICS, ARL9, SRP72, SPATA18,
DCUN1D4, USP46, EXOC1, REST, FHIT, CEP135, SPMAP2L, SPINK2, ATP10D, PTCH1, DCDC2, POLR2B, NOA1, IGFBP7, LOC644145, LINC00865, SCFD2, IGFBP7-AS1, CRACD, GTF2H3, RPP30, CNGA1, NIPAL1, ANKRD1, TXK,
HTR7, PDCL2, NMU, NUDT9P1, CEP55, LINC00502, FLJ37201, KIF20B, TNKS2, PPP1R3C, FGFBP3, BTAF1, MIR107, MARK2P9, PANK1, CYP26C1, CYP26A1, SLC10A4, HHEX, INA, RPEL1, ZAR1, NT5C2, PCGF6, MARCHF5,
DNTT, OPALIN, TM9SF3, GABRB1, TLL2, CPEB3, SLAIN2, NFXL1, CORIN, CYP2C8, CYP2C9, PCGF5, CYP2C18, SRD5A3-AS1, MYOF, FRMPD2B, TMEM165, CLOCK, SLC16A12, IFIT5, IFIT1, IFIT1B, KDR, EXOC6, PIK3AP1,
ENTPD1, KIF11, LGI1, RBP4, PDE6C, BLNK, MIR3157, DIP2A, CC2D2B, FFAR4, HECTD2, NDUFB8, SEC31B, HECTD2-AS1, LIPM, LIPJ, SRD5A3, LIPN, LIPF, CYP2C19, RNLS, FIP1L1, RNU6-35P, IFIT3, IFIT2,
IDE, SLIT1-AS1, LIPA, LCOR, LIPK, SNORA12, CWF19L1, FRA10AC1, OCIAD1, ZNF518A, HOPX, AGAP4, ACSM6, PDLIM1, LOXL4, MIR1287, CNNM1, OCIAD2, CNNM2, WNT8B, AS3MT, CYP17A1, BLOC1S2, BORCS7-ASMT, BORCS7,
SCD, OLMALINC, MIR4679-2, MIR4679-1, HIF1AN, ANKRD22, LNX1-AS1, FAS, FAS-AS1, ACTA2, LNX1-AS2, NKX2-3, MIR4678, PIPSL, LNX1, KIT, CHUK, CPN1, ERLIN1, PPRC1, NOLC1, KCNIP2, KCNIP2-AS1, NOC3L, OGA,
FGF8, NPM3, MINPP1, HELLS, PLCE1-AS1, CH25H, STAMBPL1, FRAT1, HPS6, ARHGAP19, BTRC, R3HCC1L, TAF5, GOT1, HPS1, MIR4685, PYROXD2, CFL1P1, KLLN, PKD2L1, ALDH18A1, TCTN3, ENTPD7, CUTC, COX15,
GSX2, SLC25A28, ATAD1, MIR4682, MIR3158-2, MIR3158-1, POLL, FBXW4, DPCD, SLC35G1, ELOVL3, PITX3, SORBS1, LDB1, CWH43, CALHM2, TBC1D12, XPNPEP1, MARVELD1, ADD3-AS1, ANKRD2, C10orf62, ADD3, PLCE1, FRAT2,
SH3PXD2A-AS1, PAPSS2, MMS19, PRLHR, MIR1307, CALHM3, ATP5MK, GOLGA7B, PRDX3, SFXN4, CRTAC1, ARHGAP22, NANOS1, RPL21P44, CHIC2, FRYL, FAM245A, SNORA19, PDGFRA, MIR4681, EIF3A, ZFAND4, FAM204A, ARMH3, DNMBP,
DNMBP-AS1, CCNJ, RAB11FIP2, ZFYVE27, SFRP5, OR13A1, MORN4, PI4K2A, HOGA1, UBTD1, CASC2, RPL13AP5, ADRA2A, RPL13AP6, ALOX5, PDCD4-AS1, BBIP1, SHOC2, MIR4680, SMNDC1, PDCD4, PSD, FBXL15, NFKB2, TMEM273,
RRP12, FAM170B, FAM170B-AS1, C10orf95-AS1, C10orf95, MIR146B, CUEDC2, MIR4294, MCMBP, VSTM4, SMC3, SEC23IP, NEURL1, RBM20, CACUL1, MXI1, ACTR1A, GPAM, MAPK8, DENND10, ENTPD1-AS1, TRIM8, MARCHF8, GSTO1, MIR4482,
DUSP5, GSTO2, TIAL1, SLK, LBX1-AS1, LBX1, RGS10, ITPRIP, MIR3156-1, ABCC2, GBF1, AVPI1, LRRC18, CALHM1, EXOSC1, PGAM1, ZDHHC16, BAG3, WASHC2C, SLC68A1, PDCD11, MIR609, ARL3, WBP1L, SORCS3,
COL17A1, SFR1, MIR936, MIR548Q, TIMM23, INSYN2A, GRK5, SEMA4G, KAZALD1, TWNK, SFXN3, MIR608, LZTS2, MRPL43, PDZD7, TLX1, TLX1NB, ANKRD30BP3, C10orf88, WDFY4, FANK1, SH3PXD2A, CUZD1, CFAP58, STN1,
INPP5F, LOC399815, FAM24B, FAM24B-CUZD1, SUFU, TMEM72, ARHGAP19-SLIT1, SORCS1, SLIT1, C10orf90, GFRA1, CCDC172, MIR378C, SLF2, PLEKHS1, MIR4483, DCLRE1A, NHLRC2, SFXN2, ENO4, C10orf71, PAX2, C10orf53, OGDHL, DRGX,
ZRANB1, MIR4296, CXCL12, FAM53B, CTBP2, CASP7, HABP2, NRAP, PLPP4, LOC642361, BCCIP, MIR4484, DHX32, OAT, PSTK, IKZF5, FAM24A, C10orf120, DMBT1L1, NKX1-2, LHPP, CFAP43, ZDHHC6, MKI67, TEX36-AS1,
TEX36, ZNF22-AS1, DEPP1, ZNF22, RASSF4, PNLIPRP1, PNLIP, PNLIPRP2, OR52E4, PNLIPRP3, PGBD3, MGMT, TRUB1, ADRB1, FHIP2A, SPMIP5, MIR4295, NPS, SHTN1, MIR346, SLC18A3, HPSE2, HNRNPA3P1, CHAT, LOC100130539,
WDR11-DT, AFAP1L2, KCNK18, EMX2, VAX1, MIR3663, EMX2OS, SLC18A2, ZNF485, ZNF32-AS2, ZNF32, ZNF32-AS3, ZNF32-AS1, HMX2, BUB3, OPN4, HMX3, ACADSB, MBL1P, GLUD1, MSMB, SFTPD, ADIRF, MMRN2, SNCG,
FOXI2, NCOA4, RGR, LINC00619, LINC00840, GHITM, GPR15LG, LRIT2, LRIT1, LOC100288974, LOC283038, FLJ37035, UROS, MMP21, MIR4297, EBF3, ERCC6, RSU1P2, MIR2110, TDRD1, ADAM12, EEF1AKMT2, HSPA12A, SPTBN1, GLRX3,
GRID1-AS1, LINC00841, PDZD8, VWA2, C10orf143, CTAGE7P, CHST15, BNIP3, PPP2R2D, ACSL5, CLRN3, WAPL, AGAP11, BMPR1A, FAM25A, LDB3, GPR26, LINC00858, CDHR1, EDRF1, TCF7L2, GALNTL6, CPXM2, NSMCE4A, CCDC186,
CSGALNACT2, RASGEF1A, ZNF487, FXYD4, HNRNPF, WDR11, MIR5100, ZNF239, ABLIM1, TCTN2, LINC01164, BMS1, PTPRE, TACC2, MIR3941, PLEKHA1, ARMS2, LINC00839, ZNF37BP, DPYSL4, GOLGA6L7, VTI1A, BTBD16, ZNF33B, ZNF488,
TBC1D3B, NSMCE3, NKX6-2, PWWP2B, LINC02870, DOCK1, WASHC2A, LOC100289656

Low copy number (1064):
OTC, RAP1GAP2, CACNA1B, LOC283683, STX4, FBXL19, SETD1A, MIR4519, ORAI3, HSD3B7, STX1B, CTF1, FBXL19-AS1, BCL7C, MIR762, PWRN2, MIR4268, CHPF, TMEM198, MIR3132, MIR3131, WNT6, WNT10A, CYP27A1, SLC23A3,
PRKAG3, ASIC4, DNPEP, CRYBA2, ABCB6, CFAP65, ZFAND2B, DES, IHH, LOC100129175, FEV, GMPPA, RETREG2, SPEG, LINC00608, MIR375, CDK5R2, MIR153-1, RESP18, STK16, DNAJB2, GLB1L, ANKZF1, ATG9A, PTPRN,
TUBA4A, TUBA4B, AHSP, YBX3P1, ZNF843, COX6A2, PYDC1, TTLL4, CNOT9, STK36, RNF25, SLC11A1, VIL1, CTDSP1, MIR26B, PLCD4, ZNF142, USP37, BCS1L, ITGAD, ITGAX, SLC4A3, OBSL1, INHA, STK11IP,
ZNF646, ZNF668, NHEJ1, ZNF629, ZNF764, DCTPP1, ZNF771, SEPHS2, MIR4518, ZNF747, CNPPD1, TBC1D10B, SEPTIN1, MYL11, ZNF48, CD2BP2, PYCARD, TRIM72, FUS, ARMC5, TGFB1I1, SLC5A2, CXCR2, CXCR1, CATIP,
TMBIM1, ITGAM, GPBAR1, AAMP, PNKD, BCKDK, PRSS8, PRSS36, KAT8, LOC730183, SNORA30, FBRS, SRCAP, LOC100862671, ZNF785, ZNF688, ZNF689, CLEC19A, MIR193B, MIR365A, BFAR, ERCC4, PRSS53, VKORC1, PLA2G10,
MIR4718, SLC10A7, MRTFB, LOC613037, GDPD3, MAPK3, ZNF768, ITGAL, CORO1A, BCAR4, RSL1D1, TMC7, ITPRIPL2, COQ7, POLR1HASP, SYT17, LITAF, TLCD3B, FIMP1, ALDOA, YPEL3, SDK2, TBX6, PPP4C, FARSB,
C16orf54, KIF22, MAZ, PRRT2, ZG16, CDIPTOSP, CDIPT, PAGR1, MVP, SEZ6L2, ASPHD1, KCTD13, RUSF1, TMEM219, QPRT, LYRM1, CXCR2P1, RUFY4, ANKS4B, ZP2, LDAF1, ABCA15P, CRYM, ARPC2, PHKG2,
RNF40, CFAP119, DCUN1D3, LOC81691, ACSM3, THUMPD1, ERI2, PDILT, UMOD, CCP110, GDE1, VPS35L, TMC5, CD19, NFATC2IP, MIR4517, RABEP2, SPNS1, LAT, SH2B1, LOC100289092, ATP2A1, ATXN2L, TUFM, MIR4721,
HS3ST2, PAPPA, ARL6IP1, MIR484, SPN, ST20, TNFRSF17, GSPT1, SMG1P5, COG7, ZC3H7A, PRR14, MOGAT1, CD28, CHP2, CCDC140, KCNE4, LOC554206, RPL37A, IGFBP5, MOSMO, UQCRC2, VWA3A, RRN3P1, SMG1,
ACSM1, GP2, HAPSTR1, C16orf82, RRN3P2, EPHA4, ATF7IP2, LCMT1-AS2, ZKSCAN2, TNS1, RPS15A, RPE, MYL1, MPV17L, MARF1, RMI2, MAP2, PARN, CCNYL1, CRYGB, CRYGC, CRYGD, IDH1-AS1, MIR4775, FZD5,
METTL21A, PLEKHM3, IDH1, CRYGA, IL21R-AS1, SIGLEC14, SLC7A5P1, HSD3BP4, OR4N3P, NUBP1, TVP23A, LOC200726, ADAM23, EEF1B2, SNORA41, SNORD51, DEXI, MIR3130-1, MIR3130-2, EARS2, GGA2, HIRIP3, BTBD9, UBFD1, XRCC5,
TMEM169, PECR, LINC01963, ATIC, FN1, SCNN1G, ACSL3, CTLA4, ICOS, RBBP6, TNRC6A, DNAH3, TNP1, IGFBP2, REREP3, PDZD9, TRIM7, KNOP1, MIR184, ANKRD34C, SGPP2, ERN2, EMP2, IL27, CLN3,
APOBR, NUPR1, SBK1, SGF29, SULT1A2, LCMT1, AQP8, TMEM114, METTL22, CMKLR2, PAX3, ACSM5, FLJ21408, USP31, CEP20, ACADL, KANSL1L, GOLGA8B, CREB1, FASTKD2, CPPED1, GPRC5B, KDM8, NDUFS1, GCSHP3,
NRP2, PLK1, DCTN5, PALB2, TNP2, PRM1, PRM3, PRM2, SOCS1, TMEM186, MDH1B, IGSF6, MIR548F2, MTHFS, ST20-MTHFS, SLC5A11, ARHGAP17, NDUFAB1, LOC100130451, SCNN1B, HERC2P9, PTH2R, TXNDC11, VRK3, MRPL44,
SERPINE2, SCG2, MINAR1, CDR2, XPO6, MIR5702, PIKFYVE, NPIPB5, IL21R, SMG1P1, LANCL1, ZDBF2, LOC100507443, C2orf80, CPO, CCL20, SLC19A3, MFF, MIR5703, TM4SF20, NSMCE1, INO80D, CIITA, CACNG3, GATM,
AFG2B, METTL9, H3P6, LOC646736, ERC1, UNC80, SLC28A2, VWC2L-IT1, SNN, EEF2K, AP1S3, WDFY1, RRN3P3, ABCC6P2, TMCO5A, ACSM2A, DUOX1, DUOXA1, DUOXA2, DUOX2, MLST8, MIR4717, SNORD60, MIR3677, MIR3180-5,
MIR940, BRICD5, RAB26, RNPS1, DNASE1L2, E4F1, MIR4516, ECI1, PGP, GTF3C1, TMED3, SNORA64, SNHG9, SNORA10, SNORA78, RPS2, ZNF598, NPW, SYNGR3, MSRB1, RPL3L, NDUFB10, RNF151, POLR3E, TEKT5,
LOC652276, FLJ42627, IRS1, MIR211, LOC283710, PWAR1, SNORD115-1, SNORD115-2, SNORD116-8, SNORD116-6, SNORD116-25, SNORD116-27, SNORD116-21, SNORD116-10, SNORD116-12, SNORD116-24, SNORD116-26, SNORD116-22, SNORD116-23, SNORD116-28, SNHG14, SNORD116-4, SNORD116-1, SNORD116-20, SNORD116-19,
SNORD116-18, SNORD116-11, SNORD116-13, SNORD116-15, SNORD116-14, SNORD116-17, SNORD116-16, SNORD64, SNORD107, SNORD108, PWARSN, PWAR5, SNURF, SNORD115-3, NPAP1, SNORD116-5, SNORD116-7, SNORD116-2, SNORD116-9, SNORD116-3, MIR4776-2, MIR4776-1, MIR2355, SLC19A4P, COL4A3,
FAHD1, MEIOB, MIR3177, CLEC16A, BLOC1S6, MIR147B, SLC30A4, COXFA4L3, MTMR10, FAN1, PMM2, LINC02915, LOC151484, GPR55, DOC2A, INO80E, VWC2L, BARD1, LINC00607, WHAMMP1, RAPH1, GREM1, SCG5, ARHGAP11A, ERVK13-1,
SNORD115-47, SNORD115-42, SNORD115-45, SNORD115-44, ACSM2B, SNORD115-41, SNORD115-23, SNORD115-22, SNORD115-25, SNORD115-24, SNORD115-26, SNORD115-28, SNORD115-40, SNORD115-48, SNORD115-37, SNORD115-33, SNORD115-30, PWAR4, SNORD115-34, SNORD115-35, SNORD115-38, SNORD115-39, SNORD115-31, SNORD115-32, SMARCAL1,
KLF13, USP7, HS3ST6, MIR3178, NTN3, ATP6V0C, AMDHD2, TEDC2, CEMP1, TBC1D24, ABCA17P, CCNF, ABCA3, TRAF7, CASKIN1, PKD1, MIR1225, NHERF2, NTHL1, PDPK1, KCTD5, GFER, TBL3, NOXO1, SNORD116-29,
CPS1-IT1, CPS1, DAW1, LINC00254, AGFG1, HAGH, IGFALS, SPSB3, NUBP2, JPT2, LOC151475, CAB39, TSLIG3B, RASGRP1, LINC02694, SQOR, HMGN2P46, DISP2, PHGR1, ANKRD63, PAK6-AS1, CCDC9B, PAK6, PLCB2, MIR1471,
COPS7B, NPPC, PDE6D, LINC00471, PSMD1, HTR2B, PTMA, SPATA3, B3GNT7, SPATA3-AS1, C2orf72, SNORD82, SNORA75, SNORD20, TEX44, GABRA5, TAOK2, SPINT1, CUL3, SNORD115-27, FAM124B, DIRC3, SNORD115-20, SPRED1, LPCAT4,
NUTM1, EMC4, PRSS27, SRRM2-AS1, TSC2, IQCK, UNKL, TSR3, CCDC154, GNPTG, UQCC4, BMERB1, EMC7, PGBD4, ACTC1, GJD2, BAIAP3, SOX8, IVD, KNSTRN, GOLGA8A, CHST14, BAHD1, MRPL42P5, RPUSD2,
BUB1B, THBS1, SRP14, SRP14-DT, ARMC9, NUCLEOLIN, MIR4777, TMCO5B, MIR4439, ABAT, LINC00929, DNAJA3, LOC145845, LMF1, FBXL16, CCDC78, CIAO3, METRN, HAGHL, ANTKMT, PPP1R14D, C1QTNF8, CSNK1A1P1, PWRN1, UBE3A,
SNORD115-14, SNORD115-16, SNORD115-17, SNORD115-21, SNORD115-18, SNORD115-19, SNORD115-15, SNORD115-13, NYAP2, NOP10, PRSS21, PRSS33, SRRM2, PRSS41, FLYWCH2, ELOB, ZG16B, PRSS30P, PRSS22, LOC729911, RHBDD1, ELL3, PIN4P1, HERC2P10, SERF2,
MIR1282, SERINC4, HYPK, SERF2-C15ORF63, SULT1A1, TRIM69, SSTR5-AS1, SSTR5, IKZF2, VASN, HMOX2, CLCN7, TMEM204, SPHKAP, CHRM5, EME2, MRPS34, UBE2I, NME3, ITM2C, ECEL1, GCHFR, RAD51-AS1, RMDN3, DNAJC17,
KNL1, ZFYVE19, RAD51, C15orf62, GPR176, ALPP, DNAAF8, SMIM22, SEPTIN12, ZNF500, NMRAL1, UBN1, NAGPA-AS1, NAGPA, SLC16A14, C16orf89, GOLM2, PRR25, GNG13, NOMO2, WDR24, MIR3942, WFIKKN1, METTL26, MCRIP2,
MIR4715, LTK, RPAP1, SLC12A6, EIF3J, EIF3J-DT, CTDSPL2, ZSCAN10, TNFRSF12A, HCFC1R1, CLDN9, CLDN6, MMP25, LOC100128770, BICDL2, THOC6, PAQR4, PKMYT1, KREMEN2, FLYWCH1, GREP1, JMJD7, ALG1, EEF2KMT, PDIA3,
CATSPER2P1, WDR76, MFAP1, ZSCAN29, LCMT2, MAPDA, TUBGCP4, EPB42, MKRN3, MIR4508, NDN, CORO7, SPP2, CDIP1, C16orf96, MSL3B, HJURP, NEU2, PLA2G4B, JMJD7-PLA2G4B, MIR4310, CRAMP1, ZNF770, ROGDI, EIF4E2,
MIR5001, TIGD1, CHRNG, CHRND, ALPI, CCDC32, BMF, FSIP1, MIR627, IL4R, NMUR1, ECEL1P2, SEC14L5, CCNDBP1, TMEM62, ABCA12, NUDT16L1, ANKS3, NDUFAF1, OIP5-AS1, CHP1, MEIS2, ANP32AP1, TJP1, MIR4510,
ARL4C, MAP1A, STARD9, CDAN1, TTBK2, TPSB2, HAUS2, LRRC57, TPSAB1, SNAP23, ZNF106, CAPN3, RHBDL1, GLIS2, PAM16, ITPKA, TYRO3, KATNBL1, IL32, ZNF213, ZNF205-AS1, ZNF205, KATNIP, MAGEL2, OTUD7A,
LOC100286922, CORO7-PAM16, TERB2, MGRN1, UBALD1, SNORC, SCARNA5, SCARNA6, SAG, PTX4, CDIN1, EFHD1, MAPK8IP3, COL4A4, JMJD8, STUB1, GANC, VPS39, TMEM87A, SP100, NHLRC4, UBR1, PIGQ, MREG, FBXO36,
SP140, RTF1, NUSAP1, OIP5, MIR662, DPH6, DOCK10, TP53BP1, MGA, MIR626, TFAP4, LOC100507501, WDR90, RHOT2, TPSD1, DECR2, TGM7, OR1F2P, ZNF200, OR1F1, TIGD7, ZNF263, ZNF75A, LINC00921, MAPKBP1,
UGT1A1, FRMD5, DNAJB3P, SKAP1, KCNJ13, USP40, ATG16L1, GIGYF2, AQR, ABCC6, PLA2G4D, PRR35, SNX29P2, CHTF18, MSLN, SNORD115-43, SNORD115-29, SNORD115-36, SNORD115-11, MEFV, OR2C1, MTRNR2L4, ZNF174, ZSCAN32, IFT38,
C16orf90, TGM5, COPS8, DGKD, TELO2, TRIP12, CARHSP1, SNX29P1, PATL2, GLYR1, LINC00235, MIR5587, EIF2AK4, MIR3176, CAPN15, NGEF, SP110, PPL, PPIP5K1, SLX4, NEIL3, ACKR3, NLRC3, ABCC6P1, NME4,
PGAP6, LOC100134368, GRIN2A, NAA60, ZNF597, ADCY9, SNORD115-4, LOC606724, SLX1A-SULT1A3, SLX1A, SLX1B, LOC388242, BOLA2, LOC613038, SULT1A4, SULT1A3, BOLA2B, SLX1B-SULT1A4, ABCC1, SPTBN5, IFT140, SPG11, AVEN, TUBGCP5, GBX2,
CKMT1B, NIPA1, MRPL28, SRL, HS3ST4, MARCHF4, SMG1P2, INPP5D, HERC2, PHKB, B2M, PRSS56, RAB11FIP3, DIS3L2, DRC11, ASB18, PRKCB, PKD1P1, HBM, HBA1, HBA2, HBQ1, RAB40C, UGT1A9, UGT1A4,
UGT1A5, UGT1A6, UGT1A7, UGT1A3, UGT1A10, UGT1A8, RAB17, ALPG, PRLH, SNORD115-6, DYTN, POLR3K, SNRNP25, LINC01107, KLHDC1, POLE2, GOLGA8T, MIR1233-2, MIR1233-1, TRPM1, COL6A3, SNORD115-7, SNRPN, EHD4, PLA2G4E,
RBM44, LUC7L, NIPA2, DNASE1, ATP10A, ASB1, HCP5, HCG26, TRPM8, OTOA, GOLGA8S, IFT54, OCA2, ESPNL, SCLY, LOC643387, HES6, PER2, LOC151174, FLJ43879, RPUSD1, DNER, PDIA2, ARHGDIG, HBZ,
PID1, MICA, SHF, RUNX1T1, GOLGA6L1, EPSTI1, KLHL30, ILKAP, MIR2467, MPG, NPRL3, SNORD115-8, LOC100128714, TRAP1, NOMO3, TWIST2, MIR4269, FMN1, RHBDF1, ARHGAP11B, MIR4441, GABRG3, RGS11, RNPEPL1, PP14571,
MIR149, UBE2F, RAMP1, MGC16025, FAM234A, AXIN1, AGXT, MAB21L4, DUSP28, CAPN10, UBE2F-SCLY, LOC150935, MIR4440, SP140L
